Set: BL4726 (ATXN1)
Species: Homo sapiens
Database: Harmonizome dataset NURSA Protein Complexes
Set type: protein complex
Association: protein-protein complex associations by identification of protein in complex recovered using IP-MS
Measurement: protein complex by immuno-precipitation followed by mass spectrometry

Genes (79):
ACTB ACTG1 ACTG2 ACTL6A ANAPC7 ATXN1 C4B CAVIN1 CDC16 CDC23 CDC27 CIC CLUH CORO1C CSTA DHX33 DLD DLST EEF1A1 ELOB EPS15 EPS15L1 FLNA GEN1 GTF2I
HNRNPK HNRNPU HSP90AB1 HSPA1A HSPA2 HSPA5 HSPA6 HSPA8 HSPB1 ITSN1 KCNJ14 KDM1A LMNA LYZ MSANTD2 MYH9 MYO7A NOL4L NOTCH4 NPM1 NUCLEOLIN NUMA1 PAWR PCBP1 PCMT1
PCMTD1 PITPNM2 PTPRS RAB33B RBBP4 RGPD8 RPL7 RPLP0 RPS27A RPS3 RUVBL1 RUVBL2 SPHK2 TARDBP TNPO1 TOP2A TRAF2 TRIM21 TUBA1C TUBA3E TUBB TUBB2A TUBB3 TUBB4B TUBB6
UBA52 UBC UBQLN1 ZBTB33
